PIGH
Homo sapiens, Harmonizome dataset Pathway Commons Protein-Protein Interactions

phosphatidylinositol glycan anchor biosynthesis, class H. This gene encodes an endoplasmic reticulum associated protein that is involved in glycosylphosphatidylinositol (GPI)-anchor biosynthesis. The GPI anchor is a glycolipid found on many blood cells and which serves to anchor proteins to the cell surface. The protein encoded by this gene is a subunit of the GPI N-acetylglucosaminyl (GlcNAc) transferase that transfers GlcNAc to phosphatidylinositol (PI) on the cytoplasmic side of the endoplasmic reticulum. [provided by RefSeq, Jul 2008] (NCBI Entrez Gene Database, 5283)

Link: http://www.ncbi.nlm.nih.gov/gene/5283
Set type: interacting protein
Association: protein-protein associations from low-throughput or high-throughput protein-protein interaction data
Measurement: association by data aggregation

Genes (7):
PIGC, NRF1, VKORC1, PIGP, PIGQ, PIGA, UBC
